Organism: Homo sapiens
Source: Harmonizome dataset DisGeNET Gene-Phenotype Associations
Set type: phenotype
Association: gene-phenotype associations curated from genetic association studies
Measurement: genetic association by data aggregation from genome-wide association and other genetic association studies

Genes (39):
- ANLN (anillin, actin binding protein)
- ANPEP (alanyl aminopeptidase, membrane)
- AR (androgen receptor)
- CCL2 (C-C motif chemokine ligand 2)
- CDK8 (cyclin dependent kinase 8)
- CYP1B1 (cytochrome P450 family 1 subfamily B member 1)
- DLL4 (delta like canonical Notch ligand 4)
- EHD1 (EH domain containing 1)
- EPS15 (epidermal growth factor receptor pathway substrate 15)
- F3 (coagulation factor III, tissue factor)
- FLT1 (fms related receptor tyrosine kinase 1)
- FLT4 (fms related receptor tyrosine kinase 4)
- HIF1A (hypoxia inducible factor 1 subunit alpha)
- ITGA10 (integrin subunit alpha 10)
- ITGAX (integrin subunit alpha X)
- KCNH2 (potassium voltage-gated channel subfamily H member 2)
- KDR (kinase insert domain receptor)
- MMP2 (matrix metallopeptidase 2)
- MMP9 (matrix metallopeptidase 9)
- MSN (moesin)
- NET1 (neuroepithelial cell transforming 1)
- PIGF (phosphatidylinositol glycan anchor biosynthesis class F)
- PIK3CA (phosphatidylinositol-4,5-bisphosphate 3-kinase catalytic subunit alpha)
- PIK3CB (phosphatidylinositol-4,5-bisphosphate 3-kinase catalytic subunit beta)
- PIK3CD (phosphatidylinositol-4,5-bisphosphate 3-kinase catalytic subunit delta)
- PIK3CG (phosphatidylinositol-4,5-bisphosphate 3-kinase catalytic subunit gamma)
- RAC1 (Rac family small GTPase 1)
- RARRES2 (retinoic acid receptor responder 2)
- RBMS3 (RNA binding motif single stranded interacting protein 3)
- SEMA4A (semaphorin 4A)
- SETD2 (SET domain containing 2, histone lysine methyltransferase)
- TACR1 (tachykinin receptor 1)
- TIAM1 (TIAM Rac1 associated GEF 1)
- TNF (tumor necrosis factor)
- TRAF6 (TNF receptor associated factor 6)
- TREM1 (triggering receptor expressed on myeloid cells 1)
- VASH1 (vasohibin 1)
- VEGFA (vascular endothelial growth factor A)
- XAF1 (XIAP associated factor 1)

Gene list: Cancer Angiogenesis
Link: https://www.disgenet.org/browser/0/1/0/C1536999
